organic cation transport (GO:0015695)
Caenorhabditis elegans, WormEnrichr library Coexpression Predicted GO Biological Process 2018

Set type: genes predicted for the term from their co-expression with genes already linked to it

Genes (200):
rga-6 unc-9 twk-29 unc-13 glc-3 acr-12 unc-31 flp-9 daf-37 rbf-1 abts-3 che-3 dkf-2 flp-1 madd-4 rpm-1 gpa-7 dop-5 lgc-50 mca-3 rimb-1 snn-1 ccb-1 acy-1 tmc-1
lin-2 unc-14 kcnl-2 unc-103 jnk-1 gar-2 qui-1 dop-3 tyra-3 unc-80 amt-3 unc-49 F21D12.3 tag-180 cca-1 unc-47 dlk-1 B0198.3 zfh-2 unc-36 aat-5 kin-29 sulp-1 egl-8 egl-47
lad-2 ubc-17 snt-3 twnk-1 unc-2 mec-4 lin-14 tbc-16 twk-17 unc-70 unc-44 sol-1 slo-1 snt-1 lron-14 marc-5 ser-2 tax-6 zoo-1 lgc-39 egl-21 twk-39 snt-4 npr-3 sem-4
mapk-15 ida-1 trp-2 F10E7.9 syd-1 nca-2 ptp-3 npr-16 trk-1 gpa-3 cka-2 tpa-1 gnrr-4 kin-2 camt-1 lgc-46 atgp-1 tbc-8 unc-43 cha-1 gbb-2 unc-25 sbt-1 cfi-1 che-12
snt-7 cmk-1 pde-1 klu-1 exc-7 madd-2 glr-3 egl-2 unc-41 scd-2 gar-3 gcy-8 unc-77 daf-5 glr-5 dop-1 pdfr-1 lin-59 glc-4 unc-73 unc-53 ptl-1 bug-1 feh-1 F54C9.7
aex-3 dop-2 avr-14 plc-1 egl-10 lgc-58 unc-18 slo-2 egl-19 dyn-1 trp-1 gbb-1 cdk-14 dyc-1 ubc-21 mgl-3 mec-2 egl-36 grk-2 pag-3 M03C11.1 lgc-56 dgk-1 hda-4 ckk-1
lgc-55 mgl-2 unc-16 rab-3 mec-9 ckr-2 tom-1 unc-79 unc-104 olrn-1 nlp-14 unc-7 lgc-30 unc-10 jph-1 mec-1 acy-2 kcc-2 gpcp-1 sng-1 pde-4 lgc-38 aex-6 pde-3 jac-1
ser-3 frm-3 hif-1 eat-4 snf-11 ncx-4 clip-1 unc-64 gar-1 ceh-24 npr-18 cdka-1 cab-1 cpna-5 cal-4 twk-43 plx-2 unc-58 sad-1 syg-1 kin-1 zag-1 glr-1 lgc-57 nlg-1
